Pathway: carnosinemia pathway
Species: Homo sapiens
Database: Rat Genome Database Pathway Ontology annotations
Description: An inherited condition resulting from alterations in carnosine metabolism due to defects in the enzyme carnosinase and manifested in neurological disorders.
Identifier: PW:0002565
Synonyms: aminoacyl-histidine dipeptidase deficiency pathway; carnosinase deficiency pathway; carnosinemia disease pathway
Parent terms: is a inborn error of amino acid metabolism pathway; is a inborn error of brain metabolic pathway
Evidence codes: EXP inferred from experiment

Genes annotated directly: EXP from SMPDB (9):
CNDP1 ALDH6A1 ALDH2 AOC3 DPYD DPYS GAD1 ABAT UPB1
